Organism: Homo sapiens
Source: Enrichr library Rummagene signatures
Set type: gene sets mined from supplementary tables of open-access papers
Resource: https://rummagene.com/

Labelled up (246):
ACSBG1, ACTL10, ADRA1A, AJUBA, ALDH1L1, ALG10, ALG10B, ALOX5, ANKLE1, ANKRD45, ANO7, AOX1, AP1M2, APCDD1, AR, ARHGEF10, ART3, AXIN2, BCAM, BCL11A, CA2, CBLN1, CBLN2, CBLN4, CCDC110,
CCDC78, CD302, CD36, CDH10, CDH23, CDH4, CELSR2, CGB1, CGB2, CGB3, CGB5, CGB7, CGB8, CHMP3, CILP2, CLSTN2, CLXN, CMBL, CNGA3, CNTNAP3, CNTNAP3B, CNTNAP3C, COL27A1, COL2A1, CRACDL,
CSMD1, CTXN3, CXCL1, CXCL2, CXCL3, CYB5D1, DCDC2, DNAH11, DNAH9, DNAJC22, DRAXIN, DYNLRB2, DYRK3, EEPD1, EFCAB12, EN1, ENPP2, EPHA3, ERBB4, FAM181B, FBLN7, FGFR2, FGFR3, FLT4, FOXA1,
FOXB1, FOXP4, FRMD4B, FSBP, FZD9, GABRA1, GABRA5, GABRR1, GAD2, GALNT18, GBX2, GDF3, GFAP, GLB1L3, GLRA3, GPR37, GREM1, GREM2, GRID2, HES5, HEY2, HK2, HOXB1, HOXB9, HS6ST1,
HSD17B6, HVCN1, HYDIN, IFI35, IFI44L, IGSF8, IRX1, IRX2, ISM2, ITGB5, ITIH2, ITPKB, JAG1, KCND3, KCNG1, KCNIP3, KCNJ10, KCNJ14, KCNN2, KIF19, KIT, LAMB2, LAMB3, LAMP5, LHB,
LIMCH1, LLGL2, LRP2, LRRC56, LRRC73, MAK, MAP3K8, MAP6D1, MAPK15, METRNL, MORN5, MT1X, MT2A, MUC20, MYH14, MYO10, MYOM2, NCAN, NEUROD1, NIM1K, NKD2, NOTCH3, OCLN, ODAD4, OLIG1,
P3H2, PALD1, PARP12, PAX6, PAX7, PC, PCDH8, PIDD1, PKNOX2, PLCD1, PLEKHG1, PLTP, PLXNC1, POU3F1, POU3F4, PPARGC1A, PRDM8, PREX2, PRX, PTCH1, PTX3, PVALB, RANBP3L, RASA4, RASA4B,
RDH5, RGMA, RGS20, RHBDL3, RHPN2, RHPN2P1, RND1, RNF103-CHMP3, ROBO3, SALL2, SALL3, SCN4B, SDK2, SEMA3A, SH2D5, SHISA6, SHOX2, SLC12A1, SLC12A2, SLC12A7, SLC1A2, SLC22A23, SLC2A1, SLC30A3, SLC38A3,
SLC6A1, SLC7A11, SOX1, SOX13, SPATA13, SPATA9, SPATS2L, SPON2, SPSB2, STAP2, STC2, STEAP2, SYDE1, TAP1, TCEAL3, TCEAL5, TCTN2, TEK, TENM3, THBS2, THNSL2, TINCR, TMEM132B, TMEM63A, TNFRSF10A,
TNFRSF10B, TNFRSF10C, TNFRSF10D, TSPAN10, TSPAN11, TSTD1, TTC23L, TTLL6, TTYH1, TTYH2, TUNAR, VEPH1, VWCE, WFS1, WNT4, WSCD1, WWC1, WWC2, XYLT2, ZMAT4, ZNF503

Gene list: PMC8190591-mmc2.xlsx-Table S4-Table S4 Up Regulated Genes In TARDBP Mutant Axons 252 Genes Related To Figure 3B
Study: PMC8190591
